Relations of Homo sapiens AFG3L1P in curated interaction databases, through Pathway Commons

AFG3L1P interacts with HNRNPH1 (BioGRID) [PMID 26760575]; RIGI (BioGRID) [PMID 32513696].